# neuronal ceroid lipofuscinosis 13

Organism: Rattus norvegicus
Source: Alliance of Genome Resources disease annotations
Evidence codes: IEA electronic annotation

A neuronal ceroid lipofuscinosis that is characterized by autosomal recessive inheritance with adult onset of progressive cognitive decline and motor dysfunction leading to dementia and often early death and has material basis in homozygous or compound heterozygous mutation in the CTSF gene on chromosome 11q13.

Associated genes (1):
- Ctsf (cathepsin F): implicated via orthology, IEA based on CTSF (Hsa)

Identifier: DOID:0110727
Synonyms: CLN13; CTSF-RELATED CONDITION; neuronal ceroid lipofuscinosis 13 Kufs type
Parent terms: is a autosomal recessive disease; is a neuronal ceroid lipofuscinosis
